MS4A6E (Homo sapiens): relations recorded in curated interaction databases

MS4A6E interacts with ATP11C (BioGRID) [PMID 33961781]; CALML5 (BioGRID) [PMID 33961781]; CCDC167 (BioGRID) [PMID 33961781]; EVPL (BioGRID) [PMID 33961781]; GJB2 (IntAct/BioGRID) [PMID 32296183]; POF1B (BioGRID) [PMID 33961781]; UBE2J1 (IntAct/BioGRID) [PMID 32296183].